Compound: Rotigotine
Species: Homo sapiens
Database: DSigDB
Evidence: PubChem bioassay activity

Targets (2):
- DRD3 (dopamine receptor D3)
- CYP19A1 (cytochrome P450 family 19 subfamily A member 1): Potency 26.6032 uM
